Organism: Homo sapiens
Source: Alliance of Genome Resources disease annotations
Evidence codes: IAGP association of genotype and phenotype

Associated genes (1):
- SPTLC2 (serine palmitoyltransferase long chain base subunit 2): implicated, IAGP

Disease: hereditary sensory and autonomic neuropathy type 1C
A hereditary sensory and autonomic neuropathy type 1 that has material basis in heterozygous mutation in the SPTLC2 gene on chromosome 14q24.
Identifier: DOID:0070157
Synonyms: hereditary sensory and autonomic neuropathy, type IC; hereditary sensory and autonomic neuropathy, type IC, severe; hereditary sensory neuropathy type 1C; hereditary sensory neuropathy, type IC; HSAN1C; HSAN IC
Parent terms: is a hereditary sensory and autonomic neuropathy type 1
